# TNF receptor-associated periodic syndrome

Organism: Mus musculus
Source: Rat Genome Database disease ontology annotations
Evidence codes: IAGP association of genotype and phenotype; ISO sequence orthology

An autoinflammatory disease characterized by recurrent fever, abdominal pain, localized tender skin lesions, arthralgia and myalgia associated with skin, joint, ocular and serosal inflammation that has material basis in heterozygous mutation in the TNFRSF1A gene on chromosome 12p13.

Genes annotated directly (1):
- Tnfrsf1a (tumor necrosis factor receptor superfamily, member 1a): IAGP from MouseDO; ISO from CTD; ISO from ClinVar PMID:10199409 | susceptibility, ISO from OMIM

Identifier: DOID:0090018
Synonyms: autosomal dominant familial periodic fever; familial hibernian fever; FHF; FPF; hibernian fever; TNF receptor 1-associated periodic syndrome
Parent terms: is a autosomal dominant disease; is a autoinflammatory disease; is a Hereditary Autoinflammatory Diseases
